# positive regulation of skeletal muscle contraction by regulation of release of sequestered calcium ion

Organism: Rattus norvegicus
Source: Gene Ontology annotations
Aspect: biological process
Evidence codes: ISO sequence orthology

Any process that activates, maintains or increases the frequency, rate or extent of skeletal muscle contraction via the regulation of the release of sequestered calcium ion by sarcoplasmic reticulum into cytosol. The sarcoplasmic reticulum is the endoplasmic reticulum of striated muscle, specialised for the sequestration of calcium ions that are released upon receipt of a signal relayed by the T tubules from the neuromuscular junction.

Genes annotated directly (1):
- Gsto1 (glutathione S-transferase omega 1): involved in, ISO

Identifier: GO:0014810
Parent terms: is a regulation of skeletal muscle contraction by regulation of release of sequestered calcium ion; is a positive regulation of striated muscle contraction
